# PLSCR1 (phospholipid scramblase 1)

Organism: Homo sapiens
Source: ChEA3 tissue library, circulatory
Content: genes co-expressed with the factor in samples of this tissue

Co-expressed genes (300):
EPSTI1, DTX3L, MX2, OAS1, DDX60L, PARP9, IFIH1, OAS2, IFIT1, HERC6, OAS3, IFIT3, SP110, MX1, HERC5, DDX60, IFITM1, IFI6, RIGI, TRIM14, IFIT5, ISG15, USP18, RSAD2, RTP4,
IFIT2, PNPT1, CMPK2, OASL, N4BP1, SNAPC1, HELZ2, SAMD9, SMTNL1, RP4-641G12.3, FBXO39, MC5R, EIF2AK2, IRF7, DCLRE1CP1, SLC15A3, ERN1, SLC8A2, SAMHD1, IFI44, IFI16, USP36, ACR, TEKT1, OR7E115P,
ETV7, MIA-RAB4B, ZCCHC2, CYP1A1, SRMS, ATP2B3, CD274, SP140L, NEURL3, PARP14, EPHA8, SMIM23, RNF213, CEACAM20, FUT7, ATP6V1G2-DDX39B, TRPM1, OR2K2, RBBP6, NLRP9, DHX58, AFF3, FAM194C, NHLH1, TRIM22,
ABCB11, PARP12, DASS-161H22.6, GJB4, RP11-476C8.2, SHFL, HSD3B2, RRH, ZNFX1, RP1-102E24.6, NXF5, SQSTM1, HSD17B3, TDRD7, RP11-113K21.3, PML, IFI27, MAJIN, UNC5CL, NLRC5, PARP10, IFNB1, RPS20P23, HSF5, PATL1,
VWA3A, GAL3ST1, TAP2, BNIP5, LDHAL6CP, PTPN7, SP100, CDC42EP1, CTC-487M23.8, RNF114, SUPT20H, SH2D4B, SAMD9L, OLIG2, OTUD4, LRIT3, SLC35G2, ZNF385A, ADAR, BATF2, TRIM25, RIOK3, IFI44L, SLC6A13, LY6G6C,
PPP1R15A, LLNLR-304A6.2, YY1AP1, NPBWR1, FBXO6, IFNA20P, NLGN3, ARL14, PHF11, OR10J3, ZRSR2P1, GNAT1, RET, TECTA, LGALS8, THEMIS2, TRIM69, SLC12A7, ISG20, CTRB2, TAP1, PLSCR2, MATN1, CTRB1, UBE2L6,
PALM2AKAP2, GH1, SENP1, DAMA-236L13.20, TLK2, RP11-1319K7.1, RP11-195E2.2, CSRNP1, GJB5, GABRR2, TLR3, IFITM3, IL15RA, RP11-1277A3.2, LMAN1L, FILIP1L, RP5-1055C14.6, ZNF697, TRIM21, NMI, PRSS51, PRDM10, RP11-466G12.3, SPATS2L, RNF6,
CYP21A1P, SCAF4, ATE1OSP, SLC5A11, SLC25A28, OR7E26P, NLRC4, PRSS3P4, RP11-195E2.1, PITPNB, AC079325.5, NDUFA5P8, NXF1, EN2, YTHDC1, IFNA22P, XAF1, HSD3B1, CPLX3, HLA-DOB, SP6, IRF9, C16orf96, ZNF438, SLC38A3,
STAT1, RRN3, DNAH12, AMH, FUT5, GPR142, ANKLE2, TRAF1, GOSR1, DDX21, GDF15, IL4I1, ZNF620, RAB5A, OLFM5P, ZBTB21, KCNG3, BRAP, PABPC1L2B, LTA, RP11-6L6.2, ACTRT1, RP11-694I15.7, PYY2, NUP42,
CXCL10, SERPINF2, RNMT, ATXN1L, LAP3, DRICH1, INO80, RP11-108F13.2, CRTC3, BCAN, CNKSR1, LGALS9, CDV3, TMEM62, CEP112, GRIK4, IRF5, RP11-820K3.2, RP11-287D1.3, OOSP1, UTP23, CLDN6, ABRAXAS2, TTLL6, EP300,
GGNBP2, CDK4P1, RP11-112L18.1, TLR9, AC017079.3, LY6E, CCNB3, OR52K3P, AVPR2, REM2, ACSM4, GOLGA6B, SCN11A, UGT3A2, AOC2, UBQLNL, PARP6, STX1A, FSAF1, MERTK, FAM186B, NSRP1, MTNAP1, GOLGA6A, DRC11L,
SPMIP4, WHAMM, ELF1, ATXN2, GUF1, BLZF1, RYBP, KLRG2, TRA2B, CREBBP, RP11-55J15.2, NCOA6, SERINC4, DRC5, ELL, IFNA5, PNN, CMTR1, CLEC9A, SFSWAP, CTD-2521M24.13, MYD88, DUSP16, BHLHA15, ENPP7
